Relations of Homo sapiens ENTPD7 in MSigDB transcription factor motif sets, through Pathway Commons

ENTPD7 has its expression controlled by FOXA1; HIF1A; HNF1A; LEF1; MEIS1; OR5I1; SP1.